Nhlh1 (nescient helix loop helix 1)
Mus musculus, DoRothEA, low-confidence levels D and E

Confidence scale: A (highest, curated) to E (lowest, predicted from motifs or co-expression)

Confidence E, positive mode of regulation (596):
A430005L14Rik, Aatk, Abca2, Abca7, Abcb9, Abcc9, Abcg1, Abhd16b, Abhd8, Abr, Abtb3, Acot6, Acsl1, Actg1, Adam33, Adamts13, Adap1, Adgrg3, Adgrg6, Adi1, Adra1a, Agpat4, Ajuba, Akirin1, Akr1d1,
Aldh1l1, Alox12, Amer1, Ampd2, Ank1, Ankrd10, Ankrd13d, Anks6, Anxa11, Anxa3, Ap4b1, Appl1, Arhgap44, Arhgap45, Arhgdig, Ark2c, Arl2, Arsg, Atf5, Atg16l2, Atg2a, Atg4b, Atmin, Atp8b2, Atpaf1,
B020011L13Rik, Begain, Bex1, Bex2, Bhmt2, Bmp3, Bmper, Brca1, Bri3, Brwd1, Bspry, Cab39l, Cacna2d2, Cacna2d3, Cactin, Calm1, Capn1, Carhsp1, Cars1, Casr, Cbfa2t3, Cblc, Cbll1, Cbx6, Ccdc112,
Ccdc126, Ccdc148, Ccdc149, Ccdc188, Ccdc88b, Cd151, Cd63, Cdc25a, Cdca3, Cdcp1, Cdh2, Cdk1, Cdk5, Cdyl2, Ceacam11, Ceacam12, Ceacam13, Ceacam14, Ceacam3, Ceacam5, Cela2a, Cerk, Cgref1, Chd3, Chga,
Chkb, Ciao3, Clic4, Clspn, Cnot11, Cntnap3, Cpsf4, Cpt1b, Cpz, Creb3l2, Crmp1, Csdc2, Csnk1d, Csnk1e, Ctnna2, Cuedc1, D030056L22Rik, Dbndd1, Dcaf5, Dclre1b, Ddhd1, Ddit4l, Decr2, Dennd5b, Dhdds,
Diablo, Dll3, Dmgdh, Dnajc21, Dnajc3, Dnajc5, Dner, Dnhd1, Dock11, Drc4, Duox1, Duoxa1, Dusp9, Ecel1, Edem1, Eef1a2, Efcc1, Efhd1, Efhd2, Eif3h, Eif4ebp1, Eif4g2, Eloa, Emc4, Eola1,
Epb41l3, Eppk1, Eprs1, Erbb3, Erg28, Erich6, Ern1, Esrp2, Etnk2, Exoc3l2, F2rl1, Faap100, Fam110a, Fam20c, Fam3a, Faxc, Fbf1, Fbxl12, Fbxl16, Fbxo42, Fdx1, Fgfrl1, Fhod3, Fignl1, Fktn,
Fndc5, Frmpd3, Fstl3, Furin, Fxyd2, Fzd4, Ganab, Gas6, Gas7, Gbx2, Gfra2, Ghdc, Gimap3, Gimap5, Gipc1, Git2, Glrb, Gnal, Gnb5, Gng10, Golt1a, Gpr101, Gprc5c, Gpt, Grb10,
Grb2, Grid1, Grik4, Gse1, Gsg1l, Gstm1, Gstm2, Gstm3, Gstm6, Hddc3, Hes5, Hif3a, Hpcal1, Hps4, Hs6st1, Hs6st2, Hspb1, Hspb9, Hyal1, Hyal3, Hyou1, Icmt, Id1, Idi1, Ift172,
Igdcc3, Igfbp6, Ighmbp2, Ikbke, Il22, Il22b, Ina, Inafm1, Inca1, Insc, Irs1, Isl2, Ism1, Itgb8, Itpr2, Jade1, Kalrn, Kat2b, Kcna5, Kcnc4, Kcnh3, Kcnk3, Kcnk6, Kcnmb3, Kcnn2,
Kif1a, Kif1c, Kif7, Kifc3, Klf11, Klhl42, Kmt5c, Kpna4, Kri1, Lat, Lbx2, Lgr6, Limk2, Lpo, Lrrc32, Lrrc45, Lrrc4c, Lrrc63, Lrrfip1, Lrrn3, Lsm5, Ltbp1, Lypd6, Lysmd3, Lyst,
Macf1, Mad1l1, Madd, Mafk, Man1a2, Map3k11, Mapk8ip3, Marchf2, Mark3, Maz, Mbtd1, Mcf2l, Mdga2, Mdk, Mest, Metap1, Mier1, Mindy3, Misp, Mkln1, Mknk1, Mllt11, Morc1, Morn1, Mospd1,
Mphosph6, Mrpl14, Mrtfb, Mtf1, Mtfr1l, Mtmr4, Mtss1, Muc5b, Mucl3, Mug1, Mug2, Myo15a, Myo1d, Myorg, N4bp2, Nadk, Nbr1, Ncf4, Nckap5l, Ncoa7, Ndufb6, Ndufv3, Necab1, Nfatc3, Nhlrc4,
Nid1, Nip7, Nmnat2, Nod2, Nol3, Nol6, Nono, Nop56, Notch1, Nphp1, Npsr1, Nr4a1, Numa1, Oat, Oaz2, Ogfod2, Olfm1, Onecut2, Ooep, Ormdl3, Osbp, Osbpl3, Otud5, P4hb, Pak5,
Parl, Parp10, Pax8, Pbx3, Pdcl, Pde4d, Pde5a, Pdgfrb, Pdia2, Pdlim2, Pdlim5, Pdpn, Pex16, Pgghg, Phrf1, Pid1, Piezo1, Pigq, Pik3c3, Pja1, Pkp4, Plec, Plekhg5, Plxnb1, Pola2,
Poll, Ppargc1b, Ppfia3, Ppfibp2, Ppp1r12c, Ppp1r13b, Ppp1r16b, Ppp1r37, Ppp2r2b, Ppp6r1, Prdm2, Prkar1a, Prkar1b, Prr5, Prune2, Psg16, Psg17, Psg18, Psg19, Psg20, Psg21, Psg22, Psg23, Psg25, Psg26,
Psg27, Psg28, Psg29, Psma1, Psmd2, Psmd6, Ptcd1, Ptchd3, Ptk7, Pura, Pxmp2, Qrfp, Rab11fip5, Rab31, Rabl2, Rac3, Rap1gap, Rarg, Rbm18, Rbm24, Reep5, Rela, Rer1, Rexo1, Rgmb,
Rgr, Rhog, Riiad1, Rin3, Riox1, Ripor2, Rmi2, Rnf146, Rnf182, Rnf216, Rnf32, Ror2, Rraga, Rrp8, Rspo2, Rtkn, Rtl9, Runx1, Rusc1, Rxra, Samd4, Sap130, Sarm1, Saxo1, Scn1b,
Scx, Sdc3, Sdk2, Sdsl, Sema3d, Septin11, Septin6, Serpinb9, Serpinb9b, Serpinb9c, Serpinb9d, Serpinb9e, Serpinb9f, Serpinb9g, Serpinb9h, Setd1b, Setdb2, Sh2b1, Sigirr, Skil, Skor1, Sla, Sla2, Slain1, Slc12a2,
Slc20a2, Slc30a8, Slc43a1, Slc44a1, Slc44a2, Slc45a4, Slc4a11, Slc6a12, Slc7a5, Slfnl1, Slit3, Smim19, Sohlh1, Sox11, Sox15, Spag6l, Spata31g1, Spc24, Spen, Spg11, Srarp, Srm, Srrd, Ssh2, Sstr3,
Ssx2ip, St7, Stam, Stxbp6, Sun1, Syde2, Syt6, Syt8, Tacc2, Taf4b, Taldo1, Tap2, Tcf3, Tead2, Tead4, Tedc1, Tenm4, Tert, Tgfb1, Tjp2, Tlcd3b, Tmem131l, Tmem132c, Tmem170, Tmem176b,
Tmem221, Tmem229a, Tmem41b, Tmem64, Tmem65, Tmub1, Tnip2, Topbp1, Tppp, Tram1l1, Trappc10, Trim46, Trim65, Trp53inp1, Trpc4ap, Trpv6, Tspan32, Ttc21a, Ttll6, Tub, Tuba8, Tubb4b, Tubb6, Tufm, Txndc11,
Tyw2, U2af2, Ube2w, Ugt1a10, Ugt1a8, Ugt1a9, Ulbp1, Unc13a, Usp12, Usp14, Usp36, Usp5, Utp14a, Utp14b, Vav1, Vipr2, Vmac, Vps45, Wars2, Wbp4, Wdr17, Wdr37, Wipf2, Wnt4, Wtap,
Wwp2, Yju2b, Zbtb16, Zbtb49, Zc4h2, Zcchc3, Zcchc7, Zdhhc2, Zfp141, Zfp30, Zfp386, Zfp521, Zfp652, Zfp719, Zfp839, Zfyve9, Zkscan1, Zmynd11, Znhit1, Zscan26, Zswim8
